Organism: Candida albicans SC5314
Source: Gene Ontology annotations
Aspect: molecular function
Evidence codes: IBA biological aspect of ancestor

Genes annotated directly (1):
- CAALFM_C700060CA: enables, IBA

GO term: nucleoside triphosphate adenylate kinase activity
Catalysis of the reaction: nucleoside triphosphate + AMP = nucleoside diphosphate + ADP.
Identifier: GO:0046899
Synonyms: nucleoside triphosphate-adenosine monophosphate transphosphorylase activity; nucleoside-triphosphate-adenylate kinase activity
Parent terms: is a phosphotransferase activity, phosphate group as acceptor; is a nucleobase-containing compound kinase activity
